Organism: Homo sapiens
Source: Probes & Drugs

Targets (6):
- ABCC8 (ATP binding cassette subfamily C member 8): blocker; drug target
- AKR1C3 (aldo-keto reductase family 1 member C3): cellular pActivity 4.71
- FBXO3 (F-box protein 3): biochemical pActivity 5.05
- FFP: biochemical pActivity 4.5
- KCNJ11 (potassium inwardly rectifying channel subfamily J member 11): blocker; drug target
- ALDH1A1 (aldehyde dehydrogenase 1 family member A1): biochemical pActivity 4.4

Compound: GLICLAZIDE
